Organism: Homo sapiens
Source: miEAA, GO Annotations indirect mature

microRNAs (8):
hsa-miR-106a-5p, hsa-miR-92b-3p, hsa-miR-615-3p, hsa-miR-92b-5p, hsa-miR-1301-3p, hsa-miR-324-3p, hsa-miR-503-5p, hsa-miR-125a-5p

microRNA set: dihydrolipoyllysine-residue succinyltransferase activity (GO:0004149)
